GO term: negative regulation of G0 to G1 transition
Species: Canis lupus familiaris
Database: Gene Ontology annotations
Description: A cell cycle process that stops, prevents, or reduces the rate or extent of the transition from the G0 quiescent state to the G1 phase.
Identifier: GO:0070317
Synonyms: maintenance of cell cycle quiescence; maintenance of cell quiescence; maintenance of G0 arrest; maintenance of G0 phase
Parent terms: is a negative regulation of cell cycle process; is a regulation of G0 to G1 transition
Regulates: negatively regulates G0 to G1 transition
Aspect: biological process
Evidence codes: IEA electronic annotation

Genes annotated directly (1):
- FOXO4 (forkhead box O4): involved in, IEA
